# E2F5 (E2F transcription factor 5)

Organism: Homo sapiens
Source: ChEA3 tissue library, fibroblast
Content: genes co-expressed with the factor in samples of this tissue

Co-expressed genes (300):
ADD2, ZFP42, FAM124A, CHD7, PLEKHH1, LIN28B, ACVR2B, GABRB3, ESRP1, SINHCAF, AIF1L, HOOK1, PAIP2B, FZD3, RAB11FIP4, SALL4, MAL2, F11R, JPH1, NKAIN1, CXADR, SCG3, VRTN, FGFR2, CECR2,
GCNT2, CHST6, IGSF1, IGDCC3, NR6A1, B3GNT7, ADCY2, PROM1, GALNT17, IGF2BP1, LIN28A, BEND3, SALL2, TRIM24, MAP3K9, LRRN1, USP44, CAMKV, CHST4, CD24, CCNB1IP1, UGT8, TUNAR, JARID2, CCDC88C,
CBX2, STK26, TDRP, SCNN1A, SEPHS1, CRIPTO, TET1, CUX2, MYCN, EPCAM, AP1M2, TMEM125, LCK, PROKR1, INPP5F, IL17RD, RBM47, POLR3G, SNRPN, EPHA1, DENND1C, POU2F1, GLDC, PHC1, FHDC1,
TC2N, SACK1F, IQGAP2, L1TD1, MBTD1, CALN1, MYO5C, TERF1, VANGL2, SORL1, FGFBP3, LRATD2, VASH2, PROK2, ZIC2, PRSS45P, TRIM71, KLHL23, KCNQ2, KDF1, CRIP3, UGT3A2, P2RY1, DSC2, PTPRZ1,
TUBB2B, CRABP1, DSG2, PRKCQ, STRBP, NASP, SYT6, UNC13A, DCP2, PCDH11X, ADGRV1, NANOG, SLC7A3, SPSB4, MAP7, CLDN6, GULP1, FAM169A, RND2, PRKCB, BEND4, CNMD, GRID2, CNTNAP2, PRKX,
COBL, ARID3B, TTC9, N4BP3, PATJ, ZDHHC22, SET, KIF21B, AC018641.7, AASS, GNAL, RIMS4, WNK3, PIM2, RCOR2, GRIK5, KCNK5, IGF2BP3, CGNL1, LRRC8B, VWDE, IGSF21, CKMT1A, RGMA, PIPOX,
CGN, DGKK, HCN4, PRDM14, CA14, WNK2, SBK1, HLA-DOA, CACNA1B, YBX2, PRSS8, SYT4, BNIP3P9, SLFN13, ZNF90, JADE1, PHF21B, ZNF649, ATCAY, PPM1E, PLA2G3, PAICS, PDE7A, MEX3A, TAFA4,
GRK3, KDM6A, NLGN4X, ENTREP1, EPHX3, CDH1, PLCH1, HMGB3, DNMT3A, SPINT2, KNOP1, SPTBN2, RP5-862P8.2, NLN, LSR, HTR7, NALF2, OCLN, TMEM151B, IGLON5, RP11-313J2.1, CADM2, SYT2, EPB41, CORO2A,
CENPV, CDH3, LLGL2, HSD11B2, FNBP1L, MED12L, WSCD1, ATXN3, RNF125, CACNG5, PSIP1, KLKB1, GPRIN2, C13orf42, GPC2, PLEKHG4B, ZNF462, ZNF589, CACNA2D2, PCDH1, CLDN7, HMGCR, KLHL4, CRYBG2, CKMT1B,
ZNF850, IREB2, RP11-554D14.2, SMARCC1, KLHDC7A, CBLC, SEMA6A, B3GAT1, ERBB3, SMPDL3B, NFE2L3, SLC16A9, NLRP2, NUDT10, RASL11B, SOX13, CTSV, PALD1, CHEK1, DAZL, SPINT1, NKX1-2, SLC16A1, GPR63, SLC35F1,
APELA, PDZD4, NMU, OTX2, LARGE2, ZIC3, PKP2, ZSCAN10, NPM1, B3GALT1, TENT5B, VN1R51P, FXYD6, GDPD2, RAB3C, ADAM22, ZNF121, RP11-547M24.1, EPB41L4B, NMRK2, KDR, LHFPL4, GPM6B, ST6GALNAC3, DUSP16,
GLT1D1, CALB1, RCC2, RP11-255H23.2, JMJD1C, RALGPS1, FLVCR1, PREX2, GPR19, PNMA3, FHIP1A, TBX22, PROSER1, NELL2, ELAVL2, FREM2, AFDN, GINS1, COL26A1, SEMA4D, ESRP2, TMEM170A, TOX3, CDK18, GPC4
